Phenotype: resistance to chemicals: decreased (2,2-dimethylsuccinic acid)
Species: Saccharomyces cerevisiae S288C
Database: Saccharomyces Genome Database phenotype annotations
Parent terms: is a resistance to chemicals: decreased

Genes whose perturbation gives this phenotype (1):
- VID24 (glucose-induced degradation complex subunit VID24): null, classical genetics PMID:26983942
